Organism: Homo sapiens
Source: Enrichr library Rummagene signatures
Set type: gene sets mined from supplementary tables of open-access papers
Resource: https://rummagene.com/

Labelled up (34):
TMOD1, SSBP4, RAB26, MIS18A, TTPA, SLC12A5, PHF1, CARMIL2, SV2A, TNF, ZCCHC18, ZCCHC12, PKD1, SLC25A5, TMEM175, TSPAN2, SOX4, SOBP, RAB38, PPFIA3, STMN3, TNK2, TMEM198, TXK, PF4V1,
RASSF9, USP2, PF4, SGSM1, RUFY3, RAP1GAP2, VEGFB, UMPS, PSD

Gene set: PMC6547541-13059 2019 1713 MOESM2 ESM.xlsx-Clo UP-Unnamed 26
Study: PMC6547541
